REST (RE1 silencing transcription factor)
Homo sapiens, ChEA3 tissue library, lung

Content: genes co-expressed with the factor in samples of this tissue

Co-expressed genes (300):
RIGI, RP11-22C11.1, CH17-39B16.2, CYCSP4, AL133244.1, RPS24P18, ATG3P1, RP11-427G18.1, RP11-23A22.1, EIF4A3P1, CNN2P11, RPS7P3, RP11-359P18.7, BCRP8, TRGVB, ZNF736P11Y, TXNP2, OR8D1, OR8G3, PYDC1, RCN1P1, OR51V1, GCM2, CTB-33G10.1, RP11-108N13.1,
RP11-754I20.3, PHKBP1, RP11-690G19.4, WNT10A, RPL12P6, DGKE, NOP56P1, OR6Q1, RP4-655L22.4, SPDYE1, RP11-474L23.3, OR1AB1P, RP11-60C6.6, H3-4, CTD-2282P23.1, IL17B, C20orf204, OTC, CRK, STARD6, SPDYE15, POU2F1, RP11-1042B17.1, FRG2KP, OR2AG2,
RPS3AP49, SPDYE18, UNC93B5, CICP24, FYRD1, GSTO3P, CTD-3214H19.4, RSBN1L, COX7A2P2, AC010287.1, RP11-154D3.1, AC073465.3, AC090154.1, RPS27AP1, PRR5, MPHOSPH9, ZNF76, LRP5L, SLCO6A1, MTFP1, RP11-651P23.2, CEP192, SPDYE2, ADAM5, HNRNPA1P8,
POTEM, RP11-177B4.1, EPS15, PNPLA5, RP11-534L20.4, RPL27AP, RP11-85G20.2, RNF41, ZNF496, BCAS2, BRD7P2, MTCO3P39, RP11-12M9.3, AC136289.1, PPIAP32, JMY, PPM1D, RELCH, MPC2, KCNN2, RP11-307O1.1, RP11-760D2.13, OSER1, COPS8P2, RPS10P16,
AC104634.3, RP11-141C7.5, AC009120.8, RPL7AP11, RPL21P122, CTD-2370N5.3, MTATP8P2, TUBB8P6, DEUP1, YWHAEP7, SUPT20HL1, RPL9P18, TRIM51BP, SMURF1, AL354828.2, NDE1P2, LURAP1, CTD-2267D19.4, SLAMF1, TMPRSS7, CIROZ, CLUL1, RP11-289I10.2, RP11-589F5.4, PRMT9,
CCT6P2, AC074019.2, FAM178B, C2orf80, IL10, EIF5AP4, SPDYE21, TAF9B, TMEM160, RP1-182O16.1, RPS17P2, FAR2P3, GAPDHP62, POM121L7P, PPIAP14, RP11-488L18.4, PGAM1P5, COPS6, AC023491.2, ZNF157, AC008759.1, C2CD2, RP11-73B8.1, C20orf144, RP11-1016B18.1,
RGN, RP11-314A20.1, OR10V3P, CCL4L2, TPRXL, NDST3, RP11-30K9.1, WNT9B, RPL9P25, RP11-347J14.4, BPNT2, RP13-580B18.1, RPL9P7, CCNT1, RP5-882O7.4, SRRD, TMEM108, RP11-36C20.1, AC016708.2, LY9, CTC-575D19.1, PYGM, LRRC19, OTUD6A, AC004824.1,
AC004824.2, FRMD1, CLEC17A, RP11-597D13.7, CDH12, AL365202.1, RP11-396M11.1, ABHD1, RP3-499B10.3, FAM106A, FTLP5, RP11-217O12.1, AC013474.4, BOD1L1, NEURL1, EIF3EP2, PSMD10P2, AIRE, CYLD, RP11-339B9.1, MIA2, RP11-99A14.1, ETNPPL, RP11-48B14.1, CEACAM21,
AC079922.2, ZNF366, XXBAC-BCX105G6.12, GAPDHP71, ZNF345, NOG, DIRAS2, CTD-2331H12.8, RPL23AP87, CTD-2547L16.3, CEP85L, AP000662.9, AL353898.1, KRT26, RPS3AP44, CRACR2A, SENP7, B3GALT1, RP11-51O6.1, RPS2P48, PBOV1, THPO, CPB1, RP11-468E2.4, TTLL10,
AMDHD2, MTND4P30, KLKP1, ZNF234, JHY, ZNF669, RP11-421N8.1, RPL21P134, RP11-175B9.3, ZNF230, TNFSF13, ATF7IP, LMNTD1, ZNF595, HERPUD2, C1QTNF2, TRUB1, PNLIPRP1, RP13-93L13.2, CLLU1, NLRP12, RP11-164N20.2, HSP90AA2P, ZNF790, TMSB4XP4,
CDC73, PIWIL3, KAT2B, RP11-144L1.8, ZNF543, DCAF17, TRBC1, KLF12, NMUR1, LNPEP, SELENOK, PTPN4, ZNF707, TCERG1, RNF166, CRIPTO3, MAST3, MTRNR2L2, STPG1, AGMAT, TRGV10, SNTG2, FYN, SPDYE5, ZFX,
HAO2, TRIM61, TRA2B, DBT, NBEAP1, ZNF644, RABGEF1, PPP1R12A, PPIAP22, BCL2L2-PABPN1, ANKRD44, MESP2, KDM5A, KLHL28, TRBC2, RP11-793H13.10, LCK, CD7, MTRNR2L8, KRT18P59, NMT2, HSH2D, ZNF207, CD37, SLC36A3
